Organism: Homo sapiens
Source: SynGO expert annotations, shown on human orthologs

Genes annotated directly (11):
- AKAP1 (A-kinase anchoring protein 1): (Intact tissue, Antibody, Confocal) PMID 11716788
- GABARAP (GABA type A receptor-associated protein): (Cultured neurons, Antibody, Electron Microscopy, Confocal) PMID 11461150
- GPHN (gephyrin): (Intact tissue, Antibody, Electron Microscopy) PMID 9714149; (Intact tissue, Antibody, Electron Microscopy) PMID 19955355
- LCK (LCK proto-oncogene, Src family tyrosine kinase): (Intact tissue, Antibody, Western blot, Biochemical fractionation) PMID 14529711
- LYN (LYN proto-oncogene, Src family tyrosine kinase): (Intact tissue, Non-neuronal tissue, Antibody, Western blot, Biochemical fractionation, IP + WB/MSMS) PMID 14529711
- NOS1 (nitric oxide synthase 1): (Intact tissue, Antibody, Electron Microscopy) PMID 12388603
- NSF (N-ethylmaleimide sensitive factor, vesicle fusing ATPase): (Cultured neurons, Antibody, Electron Microscopy, Confocal) PMID 11461150
- SIPA1L3 (signal induced proliferation associated 1 like 3): (Cultured neurons, Non-neuronal tissue, Over-expression, Antibody, Electron Microscopy, Microscopy, Western blot, Biochemical fractionation, Y2H, Protein-protein interaction) PMID 26364583
- SRC (SRC proto-oncogene, non-receptor tyrosine kinase): (Intact tissue, Non-neuronal tissue, Antibody, Western blot, Biochemical fractionation, IP + WB/MSMS) PMID 14529711
- YES1 (YES proto-oncogene 1, Src family tyrosine kinase): (Intact tissue, Non-neuronal tissue, Antibody, Western blot, Biochemical fractionation, IP + WB/MSMS) PMID 14529711
- ZDHHC5 (zDHHC palmitoyltransferase 5): (Cultured neurons, Over-expression, Antibody, Confocal, IP + WB/MSMS) PMID 26334723

Synaptic term: postsynaptic specialization, intracellular component
Identifier: GO:0099091
Parent terms: under postsynaptic specialization
